Organism: Rattus norvegicus
Source: miEAA, GO Annotations indirect mature

microRNAs (2):
- rno-miR-27b-3p
- rno-miR-190a-5p

microRNA set: lymphocyte chemotaxis (GO:0048247)
